Organism: Homo sapiens
Source: Harmonizome dataset PFOCR Pathway Figure Associations 2023
Set type: pathway

Genes (11):
DBR1, DCP2, LSM1, LSM2, LSM3, LSM4, LSM5, LSM6, LSM7, RAD52, XRN1

Gene list: PMC2665727__F5
Ty retrotransposition cycle (Pathway Figure Optical Character Recognition, )
Study: PMC2665727
Link: https://pfocr.wikipathways.org/figures/PMC2665727__F5.html
